# GO0003995 acyl coa dehydrogenase activity

Organism: Mus musculus
Source: miEAA, miRWalk GO mature

microRNAs (4):
mmu-miR-136-5p, mmu-miR-26a-5p, mmu-miR-362-5p, mmu-miR-758-3p
